Disease: spermatogenic failure 80
Species: Rattus norvegicus
Database: Alliance of Genome Resources disease annotations
Description: A spermatogenic failure characterized by multiple morphologic abnormalities of the sperm flagella, resulting in reduced or absent progressive sperm motility, that has material basis in homozygous mutation in the DRC1 gene on chromosome 2p23.3.
Identifier: DOID:0070579
Synonyms: SPGF80
Parent terms: is a autosomal recessive disease; is a spermatogenic failure
Evidence codes: IEA electronic annotation

Associated genes (1):
- Drc1 (dynein regulatory complex subunit 1): implicated via orthology, IEA based on DRC1 (Hsa)
